Organism: Homo sapiens
Source: Harmonizome dataset COSMIC Cell Line Gene CNV Profiles
Set type: cell line
Association: gene-cell line associations by copy number variation of gene across cell lines
Measurement: copy number variation by microarray

High copy number (67):
RAD21, RAD21-AS1, UTP23, MIR3610, AARD, EIF3H, LINC00536, MED30, SLC30A8, COLEC10, MAL2, TNFRSF11B, DSCC1, SAMD12-AS1, CCN3, TAF2, ENPP2, EXT1, DERL1, SACK1A, SAMD12, SACK1A-AS1, ZHX2, MIR4663, DEPTOR,
C8orf76, KLHL38, RNF139, ATAD2, HAS2, HAS2-AS1, SNTB1, TYW2, ZHX1, MTBP, FBXO32, NTAQ1, TMEM65, ANXA13, TATDN1, MTSS1, NDUFB9, MRPL13, FAM91A1, FER1L6-AS1, COL14A1, SNORA31, ZNF572, SQLE, WASHC5,
FER1L6, NSMCE2, TRIB1, LINC00861, LRATD2, PCAT1, MIR1206, MIR1208, MIR1207, MIR1205, LINC02912, CCAT1, POU5F1B, CSMD3, TRPS1, MIR1204, PVT1

Low copy number (13):
- LINC00290 (long independently transcribed non-coding RNA 290)
- ATAD1 (ATPase family AAA domain containing 1)
- CFL1P1 (cofilin 1 pseudogene 1)
- KLLN (killin, p53 regulated DNA replication inhibitor)
- PTEN (phosphatase and tensin homolog)
- NRG3 (neuregulin 3)
- PDE4D (phosphodiesterase 4D)
- CCSER1 (coiled-coil serine rich protein 1)
- MACROD2 (mono-ADP ribosylhydrolase 2)
- MACROD2-AS1 (MACROD2 antisense RNA 1)
- DMD (dystrophin)
- HCG4B (HLA complex group 4B)
- BTNL3 (butyrophilin like 3)

Gene list: HGC-27
This human gastric carcinoma cell line was established by culture of the metastatic lymph node from a gastric cancer patient diagnosed histological as undifferentiated carcinoma. (BRENDA Tissue and Enzyme Source Ontology, BTO_0004828)
